# S-nitrosoglutathione reductase (NADH) activity

Organism: Saccharomyces cerevisiae S288C
Source: Gene Ontology annotations
Aspect: molecular function
Evidence codes: EXP inferred from experiment; IEA electronic annotation

Catalysis of the reaction: S-nitrosoglutathione + NADH + H+ = S-(hydroxysulfenamide)glutathione + NAD+.

Genes annotated directly (1):
- SFA1 (bifunctional alcohol dehydrogenase/S-(hydroxymethyl)glutathione dehydrogenase): enables, EXP PMID:11260719; IEA

Identifier: GO:0080007
Parent terms: is a oxidoreductase activity, acting on the CH-OH group of donors, NAD or NADP as acceptor
